GO term: folate transmembrane transport
Species: Arabidopsis thaliana
Database: Gene Ontology annotations
Description: The process in which a folic acid, or one of its derivatives (dihydrofolate, tetrahydrofolate, methylene-tetrahydrofolate or methyl-tetrahydrofolate) is transported across a membrane.
Identifier: GO:0098838
Parent terms: is a folic acid transport; is a vitamin transmembrane transport; is a carboxylic acid transmembrane transport
Aspect: biological process
Evidence codes: IBA biological aspect of ancestor; IGI genetic interaction

Genes annotated directly (1):
- OPT2 (oligopeptide transporter 2): involved in, IGI with SGD:S000003748 PMID:41091082

Genes annotated directly: involved in, IBA (9):
AT1G04570 AT1G64890 AT1G79710 AT2G32040 AT2G33280 AT5G10820 AT5G25040 AT5G25050 AT5G54860
